Organism: Homo sapiens
Source: Enrichr library TargetScan microRNA 2017
Set type: predicted targets of a microRNA
Resource: http://www.targetscan.org/

Genes (428):
A4GALT, AASDHPPT, ADCY5, ADCY9, ADRA1B, AFAP1, AFDN, AGAP2, AGPAT4, AGTR2, AHSA2P, ALDH1A3, ANGEL1, ANKS1A, AP2B1, APPBP2, ARFIP1, ARHGEF12, ARHGEF4, ARID3A, ARLN, ARRDC2, ARSD, ASB13, ASH1L,
ASPHD2, ATP13A3, ATP9A, ATXN1L, ATXN7L3B, BAAT, BAD, BAIAP2L2, BARX1, BBX, BDP1, BIN1, BMF, BMP1, BOK, BRI3BP, BTBD7, BTBD9, C11orf21, C1orf115, C1QTNF4, C1QTNF7, C1QTNF8, C9orf85, CACNA1I,
CAMSAP1, CBLN1, CCDC184, CCDC93, CCNB1, CCNT2, CCPG1, CCRL2, CCSER1, CD276, CD8A, CD99L2, CDC42SE2, CDH13, CDK5R1, CDKN2B, CEBPA, CELF5, CERT1, CHMP5, CIB2, CIC, CLDN18, CLIC5, CLUH,
CNDP2, COL4A4, CORO1C, COXFA4L3, CRYAA, CSDC2, CSF2RB, CTDNEP1, CTDSP2, CTH, CTPS1, CUX1, CXCR5, CXXC5, CYP2A6, DDX28, DHFR, DIPK2B, DIS3, DMAC1, DMRTA2, DNAI4, DNMT3A, DOCK3, DOK6,
DUXA, E2F6, EGR3, EIF4H, ELOF1, ENAH, EPB41L1, EPN1, ERAP1, ESRRB, EVI5L, EVX1, FAABTP, FAM50B, FANCA, FBXL16, FBXO17, FCRL5, FLRT1, FMO2, FOXL2, FOXP4, FPR3, FRAS1, FRMD8,
FXYD6, GALNT6, GATD1, GBA1, GFRA1, GGACT, GGPS1, GID8, GIMAP8, GIPR, GLYR1, GNG7, GORAB, GOSR1, GPLD1, GPR107, GRB10, GRIK5, GRIN3A, GRK2, GRM1, HIC2, HIP1, HK1, HOXB8,
HOXC11, HOXD10, HS6ST1, HYOU1, ICMT, IMPG2, INSYN2A, IRAK3, ISY1-RAB43, KCNJ13, KCNT1, KCTD15, KCTD2, KIAA0930, KIF1B, KIF3A, KIF3B, KIFC3, KL, KRT2, KRT38, KY, LCT, LHFPL3, LHX6,
LIMK2, LIPE, LMNB2, LPGAT1, LRFN5, LRP8, MAB21L3, MAFK, MALL, MAPK9, MAPKAP1, MAPRE1, MDFIC, MECP2, MED12L, MLC1, MMAB, MMP2, MNX1, MPDU1, MRPL30, MRPS26, MSRB3, MTF1, MTG2,
MTMR3, MTUS1, MVB12A, MXD4, N4BP3, NACC2, NAP1L4, NAT1, NBEAL2, NCS1, NDOR1, NEO1, NFE2L1, NFIA, NIBAN1, NKTR, NKX3-2, NLGN2, NMT2, NMUR1, NPRL3, NR1D2, NR4A3, NSG2, NTN1,
NTSR1, NUDT4, NUP160, OLFM1, OPTN, ORAI2, OSR1, OXNAD1, P2RY6, P2RY8, PADI3, PAFAH1B2, PALM2AKAP2, PAQR8, PARP10, PARP16, PARVA, PCDHB7, PCGF3, PDE6A, PDPK1, PDXK, PECAM1, PFKFB4, PGAM5,
PGM5, PGPEP1, PHB1, PIP5K1C, PLAAT3, PLEKHA8, PLEKHG3, PLEKHG5, PLIN3, PLOD1, PLPBP, PLXNA4, PMEPA1, PMM2, PNMA6A, POLR3E, POMT2, PPDPF, PPFIBP2, PPP1R9B, PRDM15, PRKRIP1, PRP4K, PRSS22, PSMD9,
PTPRE, PURA, QSOX2, RAB11FIP4, RAB1B, RAB3D, RAB40B, RAB43, RAB8B, RALGPS1, RASGRP3, RAX, RBM3, RBM33, RER1, RET, REXO1L1P, RFC2, RFFL, RGS5, RGS9BP, RHBDL3, RHOBTB3, RIMS3, RNF126,
RNF44, RPAP2, RPL27A, RPL36A, RPS23, RPS6KA2, RRM2, RRP1B, RSAD2, RSU1, RUBCN, SAMD10, SAPCD2, SAV1, SCLY, SDK1, SEC14L3, SEMA3A, SENP2, SEPTIN8, SERP2, SETBP1, SFRP1, SGO1, SH2D3A,
SH3BP2, SHE, SIPA1, SKI, SLC11A1, SLC12A4, SLC12A5, SLC2A10, SLC30A7, SLC6A2, SLC6A20, SLC7A14, SLC9A8, SLURP1, SMG1, SMG6, SMIM12, SMURF1, SNX22, SNX29, SOCS3, SORCS2, SORL1, SOX1, SPATA2L,
SPDYE1, SPDYE3, SPDYE5, SPDYE6, SPEF1, SPRED2, SPSB2, SRSF10, ST3GAL2, ST8SIA2, STK40, STKLD1, STUM, STX3, SUMO3, SURF4, TAC1, TAFA4, TATDN2, TBC1D16, TBX1, TCF7, TGFA, THBS1, TINAGL1,
TMC5, TMEM107, TMEM184B, TMEM185B, TMEM26, TMEM35A, TNFRSF14, TNKS, TOX4, TPPP, TRAF3, TRIB2, TRIM29, TRIM35, TRIM54, TRRAP, TSPAN9, TUFT1, TULP1, UBN2, UBTF, UGGT1, UMOD, UPF1, UPF2,
USP40, USP6, VEGFA, VPS26A, WIPI1, WWP2, ZBED1, ZBTB41, ZBTB44, ZCCHC2, ZKSCAN1, ZNF138, ZNF2, ZNF234, ZNF304, ZNF394, ZNF449, ZNF500, ZNF507, ZNF519, ZNF551, ZNF555, ZNF589, ZNF669, ZNF696,
ZNF831, ZXDC, ZYG11B

Gene set: hsa-miR-718
